Organism: Drosophila melanogaster
Source: FlyEnrichr library GO Biological Process GeneRIF
Set type: genes linked to the term through PubMed papers that mention both

Genes (9):
Pbp49, Trl, Nelf-E, 192347, Pbp95, Brf, Trf, PolD1, Pbp45

Gene list: snRNA transcription by RNA polymerase II (GO:0042795)
